ubiquitin-ubiquitin ligase activity
Macaca mulatta, Gene Ontology annotations

Isoenergetic transfer of ubiquitin from one protein to an existing ubiquitin chain via the reaction X-ubiquitin + Y-ubiquitin = Y-ubiquitin-ubiquitin + X, where both the X-ubiquitin and Y-ubiquitin-ubiquitin linkages are thioester bonds between the C-terminal glycine of ubiquitin and a sulfhydryl side group of a cysteine residue.

Identifier: GO:0034450
Synonyms: E4
Parent terms: is a ubiquitin protein ligase activity
Aspect: molecular function
Evidence codes: IBA biological aspect of ancestor; IEA electronic annotation

Genes annotated directly (3):
- UBE4A (ubiquitination factor E4A): enables, IEA; IBA
- UBOX5 (U-box domain containing 5): enables, IBA; IEA
- UBR5 (ubiquitin protein ligase E3 component n-recognin 5): enables, IBA; IEA

Genes annotated directly: enables, IEA (10):
- HUWE1 (HECT, UBA and WWE domain containing E3 ubiquitin protein ligase 1)
- PELI1 (pellino E3 ubiquitin protein ligase 1)
- UBE2K (ubiquitin conjugating enzyme E2 K)
- RBX1 (ring-box 1)
- UBE4B (ubiquitination factor E4B)
- AMFR (autocrine motility factor receptor)
- PRPF19 (pre-mRNA processing factor 19)
- TRAF6 (TNF receptor associated factor 6)
- ITCH (itchy E3 ubiquitin protein ligase)
- PPIL2 (peptidylprolyl isomerase like 2)
